Gene set: ras gtpase binding
Species: Homo sapiens
Database: Harmonizome dataset GO Molecular Function Annotations 2015
Description: Interacting selectively and non-covalently with any member of the Ras superfamily of monomeric GTPases. (Gene Ontology, GO_0017016)
Link: http://amigo.geneontology.org/amigo/term/GO:0017016
Set type: molecular function

Genes (207):
IPO7, EXOC8, IPO4, FMNL1, IPO5, RABGGTB, SLC6A4, PDE6D, CDC42BPB, PKN1, TBC1D7, ARFIP2, EVI5L, GOLGA5, DOCK11, MYRIP, RBSN, RTKN, RHOBTB3, DAPK3, USP6NL, ERC1, RAB3GAP1, RAB8A, MYO5B,
EXOC4, ECT2, ARHGAP4, MLPH, BICDL2, XPO1, RANBP1, IPO9, FLNA, KIF3B, RAB34, CDKL5, SH3BP4, DAAM1, RAB7A, TRIOBP, TBC1D21, IQGAP1, MYO1C, RAB11FIP1, NOXA1, RAB3GAP2, PAK3, MICALL1, SOD1,
RIC1, TBC1D20, PARD6A, IPO13, TNFAIP1, CSE1L, ANKRD27, SRGAP3, NET1, ACAP2, DGKI, MAPKAP1, CYFIP1, RABGGTA, CIT, SGSM3, RILP, AP1G1, RABGAP1L, ROCK1, C15orf62, HPS6, RIN3, IQGAP2, TBC1D30,
CIMAP3, XPOT, DAAM2, USP33, ANXA2, CHML, KCTD13, IPO8, SYTL4, ANKFY1, DVL1, PRKCH, RHOH, KIF16B, DIAPH1, RABGEF1, LSM2, XPO5, BICD2, UNC13D, EHD1, TNPO1, NSF, DOCK10, FMNL3,
INF2, AFDN, NPC1L1, SPHK2, NOX1, AKAP13, SYTL5, RANBP9, IPO11, RAC1, MAP3K11, PFN1, BICDL1, XPO6, RANBP10, RANBP2, RAB11FIP2, EPS8, RIN1, WHAMM, EXOC2, RAB11FIP5, BIRC5, KPNB1, RNF41,
RPH3A, RGL3, RAPGEF6, RASGRP3, NXT1, DMXL2, NGFR, FMNL2, DOCK4, DOCK9, YBX3, BICD1, EVI5, BRK1, LRRK2, EXOC5, RANGRF, MYO5A, ABI2, MICAL1, IQGAP3, MAP2K1, SRGAP1, DOCK7, PLCE1,
ALS2CL, CDC42EP5, SYTL1, SYTL3, XPO7, CDC42EP4, MICALL2, SGSM2, RAPGEF4, ITPKA, RAB11FIP4, RAP1GAP, ULK1, TMEM127, TNPO2, RALBP1, RABGAP1, HACE1, RGPD8, AP3M1, OPTN, RCC2, PIH1D2, ATP6AP1, DRC4,
CHM, MICAL3, CDC42EP1, ARHGEF16, C9orf72, RIMS2, DIAPH3, RPH3AL, NCKAP1, RAB11FIP3, CDC42EP2, ALS2, SRGAP2, RUSC2, GDI1, CDC42EP3, ARHGEF2, DIAPH2, RANBP3, WASF1, RANBP17, SYTL2, CIB1, NCF2, OCRL,
DENND5A, RAP1A, FER, ROCK2, RGP1, NDRG1, RIMS1
